saccharopine oxidase activity
Schizosaccharomyces pombe, Gene Ontology annotations

Catalysis of the reaction: H2O + L-saccharopine + O2 = (S)-2-amino-6-oxohexanoate + H2O2 + L-glutamate.

Identifier: GO:0051698
Parent terms: is a oxidoreductase activity, acting on the CH-NH group of donors, oxygen as acceptor
Aspect: molecular function
Evidence codes: IBA biological aspect of ancestor; IDA direct assay; IEA electronic annotation

Genes annotated directly (1):
- fap2 (L-saccharopine oxidase): enables, IDA PMID:16233628; IEA; IBA
